congenital nongoitrous hypothyroidism 6
Rattus norvegicus, Rat Genome Database disease ontology annotations

A congenital hypothyroidism that has material basis in heterozygous mutation in the THRA gene on chromosome 17q21.1.

Identifier: DOID:0070128
Synonyms: CHNG6; THRA-related condition
Parent terms: is a autosomal dominant disease; is a Congenital Nongoitrous Hypothyroidism
Evidence codes: ISO sequence orthology

Genes annotated directly (1):
- Thra (thyroid hormone receptor alpha): ISO from OMIM; ISO from ClinVar PMID:24969835
